Paratyphoid Fever
Homo sapiens, Harmonizome dataset DisGeNET Gene-Disease Associations

A primary bacterial infectious disease that results_in infection located_in intestine, has_material_basis_in Salmonella enterica subsp enterica serovar Paratyphi A, B or C, which are transmitted_by ingestion of contaminated food. The infection has_symptom fever, has_symptom headache, has_symptom abdominal pain, has_symptom malaise, has_symptom anorexia, has_symptom constipation, has_symptom rosy spots on the central body, has_symptom non productive cough (in early stage of illness), has_symptom bradycardia, and has_symptom hepatosplenomegaly. (Human Disease Ontology, DOID_3055)

Link: https://www.disgenet.org/browser/0/1/0/C0030528
Set type: disease
Association: gene-disease associations curated from genetic association studies
Measurement: genetic association by data aggregation from genome-wide association and other genetic association studies

Genes (4):
- PACRG (parkin coregulated)
- ABCB1 (ATP binding cassette subfamily B member 1)
- PRKN (parkin RBR E3 ubiquitin protein ligase)
- CRP (C-reactive protein)
